GO0010880 regulation of release of sequestered calcium ion into cytosol by sarcoplasmic reticulum
Mus musculus, miEAA, miRWalk GO mature

microRNAs (6):
- mmu-miR-149-5p
- mmu-miR-24-3p
- mmu-miR-301b-3p
- mmu-miR-19b-3p
- mmu-miR-425-5p
- mmu-miR-26a-5p
